Organism: Sus scrofa
Source: Gene Ontology annotations
Aspect: cellular component
Evidence codes: IEA electronic annotation

Genes annotated directly (2):
- BCCIP (BRCA2 and CDKN1A interacting protein): part of, IEA
- CDK13 (cyclin dependent kinase 13): part of, IEA

Further genes annotated to more specific terms (19):
- CDK19 (cyclin dependent kinase 19)
- GTF2H4 (general transcription factor IIH subunit 4)
- MED12 (mediator complex subunit 12)
- CDK7 (cyclin dependent kinase 7)
- CCNH (cyclin H)
- CDK8 (cyclin dependent kinase 8)
- CCNK (cyclin K)
- CDK12 (cyclin dependent kinase 12)
- ERCC3 (ERCC excision repair 3, TFIIH core complex helicase subunit)
- GTF2H5 (general transcription factor IIH subunit 5)
- MED13 (mediator complex subunit 13)
- GTF2H2C (GTF2H2 family member C)
- SNW1 (SNW domain containing 1)
- RB1 (RB transcriptional corepressor 1)
- CCNT1 (cyclin T1)
- GTF2H1 (general transcription factor IIH subunit 1)
- MNAT1 (MNAT1 component of CDK activating kinase)
- GTF2H3 (general transcription factor IIH subunit 3)
- CCNT2 (cyclin T2)

GO term: nuclear cyclin-dependent protein kinase holoenzyme complex
Cyclin-dependent protein kinase (CDK) complex found in the nucleus.
Identifier: GO:0019908
Parent terms: is a cyclin-dependent protein kinase holoenzyme complex; is a nuclear protein-containing complex
Child terms with annotated genes: transcription factor TFIIH holo complex (9); cyclin/CDK positive transcription elongation factor complex (7); CKM complex (4)
